Organism: Homo sapiens
Source: ChEA3 tissue library, heart
Content: genes co-expressed with the factor in samples of this tissue

Co-expressed genes (300):
RP11-432M8.13, CT45A1, KB-1410C5.1, IGHV3-41, TRIML1, MOCS1P1, DNM1P32, RARRES2P11, RP11-15H20.2, SPATS1, IGKV1D-42, TRBV6-2, RAD1P1, ELOCP2, NIFKP8, IGLV3-12, LOC401913, HINT1P1, OR7E31P, RP11-124D2.1, RP11-555K2.2, RP11-498M14.2, TRPC6P1, TRAV8-5, TSEN15P1,
RP11-178A10.3, PTP4A1P4, ASCL3, RP11-5P18.3, METTL8P1, RP11-583F24.3, IGHV3OR16-15, HMGA1P7, RP1-172N19.3, AC009237.10, AC005522.6, SDAD1P2, RP11-779O18.4, KRABD5P1, HLA-S, PRSS3P3, RPL37P10, PES1P1, C1QBPP1, AC127383.1, LPCAT2BP, RPL17P12, AC027124.3, RP11-132E11.3, VDAC1P9,
FGFR3P1, KRTAP5-6, LL0XNC01-37G1.2, NIFKP7, RP11-1J4.1, MIPEPP2, RP3-352A20.1, TVP23BP2, PSAT1P4, RPLP0P1, GAPDHP17, RP11-193H5.9, VTA1P1, MTCYBP12, NUS1P3, SLC25A51P1, IPPKP1, RP11-552J9.9, RP11-467L19.11, RP11-42L13.2, RP11-268I9.4, IMMP1LP2, OR2M3, RP11-392C20.1, RP11-230C9.1,
ACTN4P2, PPIAP27, OR6J1, AC002486.3, TOMM20P3, BUB1P1, PGGT1BP2, HNRNPFP1, RPS11P1, SRIP2, CASP3P1, IGHV1OR16-4, ANKRD26P2, OR10AC1, RP1-172N19.4, VN1R38P, RBM48P1, CCNQP1, AP000567.27, GU182352.4, IGKV1OR2-3, RP4-639J15.2, RPS2P25, RP1-90J20.10, RP4-539M6.18,
AC245015.1, AL050303.12, YBX1P9, TRGJP1, RP11-726G23.10, LCE2A, IGHV3OR16-12, PCMTD1P1, LL22NC03-88E1.18, OR11H13P, MTND5P35, AF146191.8, RPL12P40, CTD-2008P7.5, RP11-609L23.3, OR6C76, PDLIM1P3, LCE6A, AC079395.1, RP4-801G22.3, AC012497.2, AC016908.1, ACE3P, AL591704.9, B3GNTL1P2,
BOD1P2, BSNDP4, CA5AP1, CDY18P, COTL1P1, CTC-661I16.2, CTD-3051L14.13, ELL2P2, FAM90A8, HMGN2P22, IGLV3-24, MTCYBP1, OR10X1, OR2P1P, OR2T2, OR4A13P, OR4C11, OR4K16P, OR51V1, OR52E2, OR7A15P, PRAMEF9, PYHIN5P, RARRES2P5, RNASE12,
RP1-172B20.6, RP11-118E9.1, RP11-118G23.4, RP11-144A16.4, RP11-149P14.1, RP11-163O19.1, RP11-219H23.1, RP11-21G20.4, RP11-32D4.1, RP11-346K17.3, RP11-432M8.15, RP11-467I20.5, RP11-528A4.3, RP11-56P9.10, RPL37P4, SLC16A14P1, TAS2R16, ELOCP24, TRAV11, TRIM64DP, UBE2V1P4, UBTFL7, USP9YP34, RP11-197P3.1, OR4A3P,
RPS29P13, CYCSP53, TRBJ1-3, DEFB105A, OFD1P12Y, OR52E3P, RP11-474L11.3, RP11-218D6.3, PRYP1, RP11-379K17.2, CDCA4P3, OR5BC1P, MRM3P2, RP1-288M22.1, ARF1P3, RP5-1193P9.4, TRDJ1, OR1E3, TRBV6-7, OR9Q2, AC016727.3, RP11-163O19.16, GRPEL2P1, RP11-542E6.3, RP11-344L13.1,
BTG3P1, KRTAP8-1, AC002314.4, RP11-955H22.4, RP11-736G13.2, OR5G5P, OR5D17P, AE000658.25, RP11-1109M24.12, CRYGA, RPL12P3, UBE2V1P8, OR2M1P, RP11-81H14.4, CYP2C58P, RP11-32A1.2, AKAP8P1, HNRNPCL3, RP11-240E2.2, RP11-284L19.1, OR2AJ1, RP11-401G5.1, TRBJ2-2, IGHVIII-20-2, AC139085.2,
OR7E43P, KRTAP4-6, RP4-604G5.3, RP11-81B23.1, OR4C45, AC009091.1, RABEPKP1, RP1-258N20.3, RP11-278L15.7, IGHV1-68, RP11-38O14.5, OR4P1P, PGAM5P1, MTCL1P1, RP11-14J7.7, RP11-373D7.1, TRBV13, PPP4R3C, RP11-790I12.4, OR8C1P, KLF3P2, TSPY11P, XXBAC-BPG299F13.15, EFL1P2, OR5B15P,
ZNF733P, MRE11P1, AK6P2, RP11-1217F2.21, AC008834.2, SMC4P1, AC023347.2, IGKV2OR22-3, TRBJ2-5, MTATP6P4, AC011998.4, NAP1L4P2, ZYG11AP1, OR5H3P, OR51H1, NTF6G, NANOGP10, RP11-575G13.3, RP11-325O24.1, RP11-91A18.1, RP11-51C14.1, AC026185.1, RP11-795A2.2, RP11-335M9.1, TDGP1,
EEF1A1P37, RP11-216P16.4, MTCO1P47, KRTAP11-1, RP11-419M24.2, RP11-530I17.2, RP4-813F11.3, SNRPGP16, TAAR4P, RFC3P1, CYP3A137P, AC006160.8, CTC-457E21.7, ELK1P1, FTLP16, MRPL42P3, OR9G1, RP11-213N20.1, RP11-229C3.4, RP11-424E7.5, RP11-507A3.1, RP11-66B24.3, RP11-78E6.1, SLC25A15P2, HNRNPMP2

Transcription factor: OTP (orthopedia homeobox)
